# resistance to chemicals: decreased (doxycycline)

Organism: Saccharomyces cerevisiae S288C
Source: Saccharomyces Genome Database phenotype annotations

Genes whose perturbation gives this phenotype (46):
- BCH1 (exomer complex subunit): null, heterozygous diploid, systematic mutation set PMID:14718172
- CDA2 (chitin deacetylase CDA2): null, heterozygous diploid, systematic mutation set PMID:14718172
- DNF2 (aminophospholipid-translocating P4-type ATPase DNF2): null, heterozygous diploid, systematic mutation set PMID:14718172
- DUO1 (Duo1p): null, heterozygous diploid, systematic mutation set PMID:14718172
- ECL1 (Ecl1p): null, heterozygous diploid, systematic mutation set PMID:14718172
- EDC2 (Edc2p): null, heterozygous diploid, systematic mutation set PMID:14718172
- ERG1 (squalene monooxygenase): null, heterozygous diploid, systematic mutation set PMID:14718172
- ERV1 (flavin-linked sulfhydryl oxidase): null, heterozygous diploid, systematic mutation set PMID:14718172
- FUS3 (mitogen-activated serine/threonine-protein kinase FUS3): null, heterozygous diploid, systematic mutation set PMID:14718172
- GAL11 (Gal11p): null, heterozygous diploid, systematic mutation set PMID:14718172
- GDT1 (putative ribosome biosynthesis protein GDT1): null, heterozygous diploid, systematic mutation set PMID:14718172
- GID11 (Gid11p): null, heterozygous diploid, systematic mutation set PMID:14718172
- GIP2 (Gip2p): null, heterozygous diploid, systematic mutation set PMID:14718172
- GSP1 (Ran GTPase GSP1): null, heterozygous diploid, systematic mutation set PMID:14718172
- HEM1 (5-aminolevulinate synthase): null, heterozygous diploid, systematic mutation set PMID:14718172
- INM1 (inositol monophosphate 1-phosphatase INM1): null, heterozygous diploid, systematic mutation set PMID:14718172
- LCB2 (serine C-palmitoyltransferase LCB2): null, heterozygous diploid, systematic mutation set PMID:14718172
- LEO1 (Paf1-complex subunit LEO1): null, heterozygous diploid, systematic mutation set PMID:14718172
- MSN5 (karyopherin MSN5): null, heterozygous diploid, systematic mutation set PMID:14718172
- PGD1 (Pgd1p): null, heterozygous diploid, systematic mutation set PMID:14718172
- PRK1 (serine/threonine protein kinase PRK1): null, heterozygous diploid, systematic mutation set PMID:14718172
- PRP38 (U4/U6-U5 snRNP complex subunit PRP38): null, heterozygous diploid, systematic mutation set PMID:14718172
- RGI2 (Rgi2p): null, heterozygous diploid, systematic mutation set PMID:14718172
- RPA14 (DNA-directed RNA polymerase I subunit RPA14): null, heterozygous diploid, systematic mutation set PMID:14718172
- RPD3 (histone deacetylase RPD3): null, heterozygous diploid, systematic mutation set PMID:14718172
- RSM25 (mitochondrial 37S ribosomal protein mS23 RSM25): null, heterozygous diploid, systematic mutation set PMID:14718172
- RSO55 (Rso55p): null, classical genetics PMID:33686140
- SDS3 (Sds3p): null, heterozygous diploid, systematic mutation set PMID:14718172
- SIC1 (cyclin-dependent protein serine/threonine kinase inhibiting protein SIC1): null, heterozygous diploid, systematic mutation set PMID:14718172
- SPO22 (Spo22p): null, heterozygous diploid, systematic mutation set PMID:14718172
- SRB4 (Srb4p): null, heterozygous diploid, systematic mutation set PMID:14718172
- SRB5 (Srb5p): null, heterozygous diploid, systematic mutation set PMID:14718172
- SRP21 (signal recognition particle subunit SRP21): null, heterozygous diploid, systematic mutation set PMID:14718172
- STD1 (Std1p): null, heterozygous diploid, systematic mutation set PMID:14718172
- URA2 (bifunctional carbamoylphosphate synthetase/aspartate transcarbamylase): null, heterozygous diploid, systematic mutation set PMID:14718172
- VPS16 (tethering complex subunit VPS16): null, heterozygous diploid, systematic mutation set PMID:14718172
- YDR239C (uncharacterized protein): null, heterozygous diploid, systematic mutation set PMID:14718172
- YER188W (uncharacterized protein): null, heterozygous diploid, systematic mutation set PMID:14718172
- YGL024W: null, heterozygous diploid, systematic mutation set PMID:14718172
- YGR114C: null, heterozygous diploid, systematic mutation set PMID:14718172
- YGR115C: null, heterozygous diploid, systematic mutation set PMID:14718172
- YLR140W: null, heterozygous diploid, systematic mutation set PMID:14718172
- YMR141C (uncharacterized protein): null, heterozygous diploid, systematic mutation set PMID:14718172
- YNL150W: null, heterozygous diploid, systematic mutation set PMID:14718172
- YPL182C: null, heterozygous diploid, systematic mutation set PMID:14718172
- YPT52 (Rab family GTPase YPT52): null, heterozygous diploid, systematic mutation set PMID:14718172

Parent terms: is a resistance to chemicals: decreased
